Organism: Rattus norvegicus
Source: Gene Ontology annotations
Aspect: biological process
Evidence codes: IEA electronic annotation; ISO sequence orthology; ISS sequence or structural similarity

Genes annotated directly (4):
- Dync1h1 (dynein cytoplasmic 1 heavy chain 1): involved in, ISS; ISO
- Mlc1 (modulator of VRAC current 1): involved in, ISS; IEA; ISO
- Numa1 (nuclear mitotic apparatus protein 1): involved in, IEA; ISO
- Spag5 (sperm associated antigen 5): involved in, ISO

Further genes annotated to more specific terms (141):
Mllt6, Msn, Stx18, Xpo4, Zc3h12a, Mapk14, Tbc1d20, Ppm1a, Cep131, Cdc42, Hcls1, Prkaca, Ctdspl2, Ptpn5, Sorl1, Eipr1, Nutf2, Dctn1, Vps11, Nf2, Trim46, Prkd1, Rab21, Chp2, Tpr,
Dmap1, Ptpn23, Arf1, Anp32b, Smo, Tnfrsf1a, Pparg, Flna, Camk1, Khdrbs1, Zfand1, Pcm1, Xbp1, Sfn, Efcab7, Vamp2, Zic1, Cdk1, Wipf1, Prr5l, Ep300, Hsp90ab1, Pcnt, Hdac3, Rufy4,
Kif3a, Riok2, Pdcd10, Rufy3, Prkcd, Gper1, Jup, Scp2, Ptgs2, Cdh1, Uaca, Rdx, Sirt6, Akap5, Jak2, Caly, Ncbp2, Fam170a, Prpf4b, Ran, Grk2, Hsp90aa1, Abca12, Plk3, Rapgef3,
Stk11, Nrde2, Borcs5, Prkcq, Tgfb1, Ptpn22, Tardbp, Dab2, Trpv4, Zdhhc2, Mdm2, Trim28, Il6, Kif20b, Pgap1, Map2, Ezr, Gli3, B3gat3, Camk4, Anxa2, Ehd2, Gas6, Eif3e, Ipo5,
Ubr5, Chrm1, Nedd4, Oaz3, Pik3r1, Mecp2, Ripor1, Commd1, Ldlrap1, Bag3, Mtmr2, Tek, Hyal2, Ice1, Pla2g4e, Oaz2, Shh, Akt1, Rbm22, Atp2a1, Pik3r2, Mavs, Cep290, Kif5b, Zpr1,
Emd, Dhx9, Rab29, Gsk3b, Ect2, Fez1, Ehd1, Ywhae, Stx11, Cpsf6, Lep, Mapk1, Oaz1, Asph, Actn2, Brca1

GO term: positive regulation of intracellular transport
Any process that activates or increases the frequency, rate or extent of the directed movement of substances within cells.
Identifier: GO:0032388
Synonyms: up regulation of intracellular transport; up-regulation of intracellular transport; upregulation of intracellular transport
Parent terms: is a regulation of intracellular transport; is a positive regulation of cellular process; is a positive regulation of transport
Regulates: positively regulates intracellular transport
Child terms with annotated genes: positive regulation of intracellular lipid transport (5); positive regulation of nucleocytoplasmic transport (78); positive regulation of anterograde axonal transport of mitochondrion (1); positive regulation of intracellular protein transport (99); positive regulation of vesicle transport along microtubule (5); positive regulation of calcium ion import into sarcoplasmic reticulum (1); positive regulation of ER to Golgi vesicle-mediated transport (5); positive regulation of vacuolar transport (2); positive regulation of dense core granule transport (3); positive regulation of retrograde transport, endosome to Golgi (1); positive regulation of intraciliary retrograde transport (1); positive regulation of early endosome to late endosome transport (9); positive regulation of retrograde axon cargo transport (4); positive regulation of endocytic recycling (9)
